Organism: Homo sapiens
Source: Human Phenotype Ontology gene annotations

Genes with this phenotype in their diseases (10):
- SLC35B2 (solute carrier family 35 member B2): leukodystrophy, hypomyelinating, 26, with chondrodysplasia (OMIM:620269, 1/2)
- SLC35D1 (solute carrier family 35 member D1): schneckenbecken dysplasia (OMIM:269250)
- SLC10A7 (solute carrier family 10 member 7): short stature, amelogenesis imperfecta, and skeletal dysplasia with scoliosis (OMIM:618363)
- SETD2 (SET domain containing 2, histone lysine methyltransferase): Luscan-Lumish syndrome (OMIM:616831)
- B3GALT6 (beta-1,3-galactosyltransferase 6): Ehlers-Danlos syndrome, spondylodysplastic type, 2 (OMIM:615349, 1/4); spondyloepimetaphyseal dysplasia with joint laxity, type 1, with or without fractures (OMIM:271640, 13/15)
- PDE4D (phosphodiesterase 4D): acrodysostosis 2 with or without hormone resistance (OMIM:614613)
- CANT1 (calcium activated nucleotidase 1): multiple epiphyseal dysplasia 7 (OMIM:617719, 1/1); Desbuquois dysplasia 1 (OMIM:251450)
- XYLT1 (xylosyltransferase 1): Desbuquois dysplasia 2 (OMIM:615777, 7/7)
- NANS (N-acetylneuraminate synthase): spondyloepimetaphyseal dysplasia, Genevieve type (OMIM:610442)
- PTH1R (parathyroid hormone 1 receptor): chondrodysplasia Blomstrand type (OMIM:215045)

Phenotype: Advanced ossification of carpal bones
Ossification of carpal bones at an abnormally early age.
Identifier: HP:0004233
Synonyms: Accelerated carpal bone maturation; Advanced carpal bone age; Advanced carpal ossification; Precociously ossified carpal bones
Parent terms: is a Abnormality of carpal bone ossification
